# LINC01560

Organism: Homo sapiens
Source: Enrichr library lncHUB lncRNA Co-Expression
Set type: genes whose expression correlates most with the named gene across public RNA-seq samples
Resource: https://amp.pharm.mssm.edu/lnchub/

Genes (100):
ARMCX4 ATP6AP2 BBS2 BEX4 BRD3OS C1GALT1C1L CCDC121 CDK16 CDKL3 CNBD2 COA5 DCAF16 DNAJC18 DYNLT2 EFCAB7 EID1 EID2B ELK1 EPM2AIP1 EXTL2 FAM120C FAM199X FAM218A FMC1-LUC7L2 GNPDA2
GPR173 GZF1 HDGFL3 HSDL1 HSF2 ING3 JADE3 KRABD4 MAGED1 MATR3 MRFAP1 OSGEPL1 OTUD5 PABPC5 PACRGL PEX12 PHF2 PHF6 PJA1 POMGNT2 PTPRA RAB28 RFXAP RRAGB SPIN2B
SPIN3 THAP10 TIGD1 TIGD7 TLCD5 TMEM128 TMEM8B TNPO2 TSPYL4 TSR2 TTC32 UBA1 USP11 USP51 WDR45 ZBED11 ZBED8 ZBED8L ZBTB26 ZDHHC15 ZFP1 ZFP14 ZFP37 ZKSCAN7 ZNF112
ZNF136 ZNF157 ZNF177 ZNF181 ZNF182 ZNF287 ZNF300 ZNF41 ZNF420 ZNF441 ZNF471 ZNF501 ZNF512 ZNF555 ZNF559-ZNF177 ZNF566 ZNF568 ZNF583 ZNF594 ZNF599 ZNF630 ZNF674 ZNF677 ZNF711 ZSCAN26
